Organism: Caenorhabditis elegans
Source: WormEnrichr library InterPro Domains 2019
Set type: genes whose proteins contain a domain or belong to a family

Genes (16):
cla-1, cnk-1, dlg-1, let-413, lin-10, lin-2, mics-1, mig-5, par-3, par-6, ptp-1, pxf-1, shn-1, stn-1, syd-1, unc-10

Gene set: PDZ domain
